Gene list: hsa-miR-4505
Species: Homo sapiens
Database: Harmonizome dataset TargetScan Predicted Nonconserved microRNA Targets
Link: http://www.targetscan.org/cgi-bin/targetscan/vert_70/targetscan.cgi?mirg=hsa-miR-4505
Set type: microRNA
Association: target gene-microRNA associations predicted using nonconserved miRNA seed sequences
Measurement: association by computational motif search

Genes (919):
CDH26 CCL18 COP1 CFTR SPEN IL20RA ACVR1 AMOTL2 MTRF1 RUNX1 TSHZ2 LAYN GTPBP6 CDK20 TSBP1 RPS5 NCOA7 INA ABHD14A ST6GALNAC6 TMEM217 ARRDC2 METTL2B C7 ST3GAL2
ZNF81 FBXW11 SLC13A5 FLYWCH2 KCNJ13 SIX3 SULT1C2 AKAP4 SLC38A10 LRRC38 MAB21L4 MLKL METTL2A UBR2 FHIP2A RARRES2 ZDHHC14 SLC35D3 SULF2 TVP23A GP1BA FCGR2C CASS4 FBXO44 RASGEF1A
LYSMD4 IRF5 FAM120C FANCD2OS NDRG3 XIRP1 SCNN1G CORO1A TEF DAOA PBOV1 KNOP1 GYPE ITGA2 XKR8 NFX1 ICMT QTGAL POP4 ERLN GPR132 GPN2 GNG4 ACP5 MEGF6
FCGR2A ZHX2 CBY2 FKBP1A CPPED1 SIRPB1 RAB9B FAM178B BTN2A1 ACVRL1 PTRH1 LMLN GTF3C1 EXD1 ENSA CALHM1 LARGE1 TP53RK TATDN2 ATOH8 MYO10 CASQ2 CGREF1 PLXNA4 P2RX1
FANCD2 CORO2B SLC29A3 SARDH ARSA MFNG ZNF551 GJA5 CACNA2D4 ELOA2 CPNE5 ZSCAN32 ARMC6 FANCM CFAP251 NDUFA9 TNFRSF10C NAT16 VPS4A DPH5 SLC25A39 MXRA5 SFTPA2 SH3BP2 BMP8B
ALDOC ABHD6 CALM3 PPIF ARHGEF2 MRPL22 STMN4 DNASE2 INF2 ECH1 ADM2 MISP MOB3A STOML1 NECTIN4 PSMA5 PLEKHJ1 KLF4 PPP1R7 TMEM67 PSAPL1 RORB AHNAK UPK3B GALNT9
FAM170B SLC7A5 CNNM4 NGB SHOX SNX29 CEP170B CAPN1 FCN1 IFI27 STK40 SEPTIN14 THAP3 RNLS SAP30BP PHF24 C17orf75 ACTMAP PMM2 BFAR GAGE1 N4BP1 DHODH TMEM163 ABRA
NF2 TMPRSS5 MIDN RIPOR1 OSGIN1 KCNB1 THOC6 RNF123 TAFAZZIN C10orf53 ZNF445 VEPH1 RPS6KA4 TEKTL1 FTCD HK3 ANKRD54 MRC2 SHISA4 PPME1 COQ4 RET NAPA UST RUNDC3A
CCR1 NUDT15 KCTD17 CEACAM6 LARGE2 IDH3G LEP NCCRP1 SHB SELPLG MEOX1 RBPMS SLC25A34 VANGL2 GPER1 UROC1 DRC3 RHBDL1 HSD11B2 FCF1 REG4 NETO1 RFESD POLR2J3 FBXW9
SLC4A5 KPNA6 CARINH CYP2B6 CMTM5 TEAD2 CYP46A1 CORO1C TMEM63C CPM RBM10 SLC18A3 CKS1B TNS4 SLC12A3 POLR2J2 LILRB4 GGA3 TMEM130 ETV7 SLC45A4 MYORG SLC22A31 GPR17 CERK
WWOX PDE7B VPS37C GLI3 PXN NCSTN ID1 LILRB5 MUC16 GSG1 AOPEP RAD9A TRNP1 PTPN6 SMTNL2 LDAH ASAP3 LOC100132146 NOTUM KRTAP5-10 CEP85 EIF4A1 ZNF385C P4HA3 FKBP8
DBNDD2 PLCXD1 ZFYVE19 KCNJ14 SLC25A1 FSTL4 SLC5A5 PIN1 MMP2 DUSP7 AHCY EPX TMEM184A HSPB6 RNF166 MMRN2 ZNF672 USB1 ATP1A3 EDARADD LMF1 ZNRF1 RPL10 CORO2A RASA4
TP53I11 IL1R1 CLN6 PTDSS2 ERN1 TBC1D16 ATP8B1 MRPS16 KCNT1 LOC100506688 BORCS6 ZNF155 COG4 LRRN2 SPRYD7 SYDE1 CSTPP1 PLB1 LEPROT ZFR2 ACP2 POLR2J SCG3 CAMK1G CBLN3
ERVV-1 R3HDM4 ADAP1 SMYD1 FGD3 ALOX5 KCNIP2 SMPD1 TPM2 MTA1 RDH13 AHI1 CRTC1 TNFRSF13C WIPI2 TRAF4 CPTP SLC43A3 KCNMB2 MFAP3 TUB ESPN C12orf75 SLC39A13 GDNF
MFSD6 PTGES MTSS2 SLC25A22 CYP11B2 CLCC1 ECHDC3 IL22RA1 CNDP2 MAP2K3 MSS51 XPNPEP2 MUC6 PRSS27 CNN1 CD300A LMNA CIAO3 NAV2 EEPD1 MED26 SLC35A4 MLPH CCDC24 EHMT1
TTYH2 AP2M1 CD72 RTL4 TGFB1I1 DVL1 CAV3 KLK6 CDCA5 RASAL1 SCYL1 EVL SGSM2 ZNF213 SCML2 PLA2G6 KCNJ15 FFAR3 GCOM1 ARL3 TMEM268 PSPH ZNF90 ADGRG2 NTRK2
TK1 PCSK1 PAQR7 CDC37 KIAA0319L PLVAP PLAAT5 MAP3K11 SPHK1 KLF6 NRXN3 SNX33 PSKH1 HNRNPF TMEM240 HGH1 IL17RA NT5C C5orf22 FNDC10 NAIP SEC14L3 ANO7 PABIR3 SLC35F6
SPRYD4 CDC42EP2 TIMELESS CHAC1 FKBP9 CEP20 CHMP7 PDHA1 ABCG4 CENPBD1P RFTN2 CISH ACSL6 LTK PLEKHF1 UVSSA CACNA1C SPMIP4 CBLL1 SYN3 ESYT3 MAP3K3 C1RL SDHAF2 RRP7A
EPHB4 RAVER1 ZNF677 TNFRSF1B ARL10 APBA2 BAIAP3 RNF216 GMEB2 SOBP RTN4RL1 MMACHC GRM4 HDAC9 TMEM86B RGS12 PLA2G12A SEPTIN6 NKIRAS2 HMGXB4 ADRB3 RAB15 LRP3 USP36 MAML3
BBS5 FAM124A ARID3B ARMC8 FSCN1 NXT2 ALDH3A2 ZNF100 AMN1 SETD1B ZNF594 OBSCN LIF ARVCF ERBB3 CDC42EP3 GLP1R MRGPRF FAM241A KRTAP10-2 ARSB FAM131A PLEKHO2 GAPVD1 SLC7A8
RIPK1 ARHGAP39 PDE1B KIAA1328 SH3GL1 SEMA3F ERCC1 NEMP2 DDX42 SCRT1 IRAK4 IL17REL CALHM2 ADAM8 B3GNT8 KRTAP10-9 FAM222B ERO1B PPIL2 MNT CHD5 SPSB4 SLC9A8 RXRA C2orf68
ZNF215 ECE1 MDGA1 ROMO1 ATP5F1D ITPR3 SRL PHLDB1 TTBK1 MRPL30 KIAA0930 ALPG DPP9 TBR1 LAX1 OTOF AMZ1 KCNG3 CRYBG1 STAC2 VSIG8 STX18 CAVIN4 AUNIP PLEKHG2
TP73 SNX20 HR MLX IFNLR1 HGF PKP2 MAPKAP1 RBBP4 PNMA8B SNRK LOC100130357 OPN3 VSIR PRXL2C ZCCHC14 DNAAF10 LPL CRHBP NDOR1 PLAC4 BCL2L1 STAB2 ZP4 CPD
DDA1 PSG1 KCNIP3 UBE2O PLEKHM2 SLC29A4 KIF16B ZNF335 UBTF PTCHD4 CSRNP1 AP5B1 APCDD1 KIF6 LZTR1 MOB3C FLNA TRIM47 WARS1 DHRS12 ANKS1A B3GAT1 LMX1B BTG2 ENG
CCSER1 FRA10AC1 PDGFB CD27 GIMAP1 CHAT GUCD1 TTC28 PJA2 MKRN2 WFDC12 DNMT3A CNOT1 KRI1 DGKQ DRD5 TAGLN2 PODN E2F1 VPS9D1 PAPLN MAPRE3 ZCCHC2 NCAM1 NRBP2
INPP5E NIPA1 FAM114A1 SLC35E1 RUFY4 SCNM1 KCNS1 MRPL42 PEX2 MAPK8IP1 PHC1 KRT1 IMPDH1 P3H1 C10orf67 ZNF18 CMTM3 TNFAIP8L2-SCNM1 ZNF493 POTEM HMGA1 NR5A2 MAP7D3 TCL1B C11orf58
CHST11 ZNF320 FOXN4 ZNF304 CDV3 DIRAS1 ACTR3B STX17 JADE1 PMFBP1 MCRIP1 MPO NCAPH2 F2RL3 RASSF2 OSBP2 P2RX5 TMC7 BMF ZNF337 FAM110C FURIN EMP2 BABAM1 COX6B2
LAD1 IPMK ZFP64 TBC1D28 CHERP C1QTNF6 KRABD5 ADGRF3 GJC2 EVPLL FOXI2 AOC3 MYEOV GLDC ZFP90 ZNF670 DOK3 CUX1 HAP1 SPPL3 UBL4A NHLRC4 RANBP3 S100A12 RFNG
CYP2S1 COMT POMT2 GRAP CYTH2 NEURL1 PSG8 SLCO1A2 CDIPT SKAP2 SLC25A6 MAPDA PPEF2 ADRA1A KCNE3 TTLL6 SUSD6 ZNF506 TMEM151A DCANP1 RPL22L1 MFN2 ARGFX EIF2AK1 TRIM13
FLNB PRDM1 C1orf226 C12orf76 APCDD1L PPIP5K1 LPO C19orf25 UQCRHL FOXR2 RFT1 CIRBP PML NAB1 SLC25A25 SOWAHD ATP2B2 BLOC1S3 ORC2 SOX9 PRR20A ZSCAN18 GATAD2A MUC5B TP53
PSME3 KDM8 PCBD2 ARID5B ZNF761 PRELID3A KAT8 NCOR2 TPD52L1 ACSS2 ATP1B2 PAX2 PTPN18 STAU1 KIF2C PDYN PPM1F PPM1H CDK5R1 PNPLA3 NANOS2 MAPT MRPL24 ITGB4 SUV39H1
NOL6 BRD4 SECTM1 SEC22C IL12RB1 LRRFIP1 PRR20B NKX2-1 IL10RA MBD3 FFAR2 DPP9-AS1 TMEM17 CCL22 SPRN PRR20C PRR20D CD109 PRR20E ZSWIM4 WDR73 HLA-DOA ZC3HAV1L NUDT19 SIRPG
CD302 SLC31A2 CDC42BPG RABGAP1 NXPH4 ZNF460 RNF38 ZKSCAN7 CCNYL1 WDFY1 WDR33 RAB42 ADCY6 ZBTB7C AHCYL1 ADRA2B SLX4 MAN2C1 GPX6 QRICH2 ZFP41 ANKRD34A LY75-CD302 DTNA ARHGDIA
MX2 CABLES1 TCF7L1 ZNF737 PPP1R11 GUF1 PHLPP1 IPO11 HSD17B13 DGKD RAE1 PLEKHG5 CIDEB SNX10 SLC27A1 CDKAL1 KRT5 CD7 ACOX1 GPATCH4 ADAR ARMH3 SEC16B CRISPLD1 PHKB
ETF1 ME2 AMIGO3 IL21R HMGCS2 MEN1 FAM221B PARN MPRIP SLC23A1 TUBB4B MCM4 ALDH4A1 GET4 SEMA4F SWAP70 NPC1 SCYL2 LOC100130705 PSMB2 RGMA FOXN2 CDK17 PRRC2B CSAD
RND2 RAB8B KRTAP5-1 L1CAM ESYT2 ZNF229 RNF224 CYP11B1 SYNJ1 GOSR1 SNAPC1 BAIAP2 LRRC14 NEK2 HSD11B1L PSMC3IP ETV3 PXDC1 TRMT61A IL18 RAB11FIP3 ANKS4B WBP4 SELENON PPM1D
LSM14A C1orf87 IGF2BP1 LCP1 C1QTNF8 PDCD1 CREB3L1 CTSB SMARCD2 ZBTB2 EGF VAV3 TRARG1 LSM2 TINAGL1 DISP2 SLC60A1 PAF1 GPRC5A
